Gene list: Sparse body hair
Species: Homo sapiens
Database: Enrichr library DisGeNET
Set type: genes associated with a disease
Resource: https://www.disgenet.org

Genes (48):
- AHSG (alpha 2-HS glycoprotein)
- RPL21 (ribosomal protein L21)
- LIPH (lipase H)
- TAC3 (tachykinin precursor 3)
- HS6ST1 (heparan sulfate 6-O-sulfotransferase 1)
- EDA2R (ectodysplasin A2 receptor)
- EDAR (ectodysplasin A receptor)
- CLDN1 (claudin 1)
- SOX18 (SRY-box transcription factor 18)
- APCDD1 (APC down-regulated 1)
- HR (HR lysine demethylase and nuclear receptor corepressor)
- LAMA3 (laminin subunit alpha 3)
- EDARADD (EDAR associated via death domain)
- TP63 (tumor protein p63)
- CHD7 (chromodomain helicase DNA binding protein 7)
- KDF1 (keratinocyte differentiation factor 1)
- SPRY4 (sprouty RTK signaling antagonist 4)
- LAMC2 (laminin subunit gamma 2)
- DSG4 (desmoglein 4)
- COL17A1 (collagen type XVII alpha 1 chain)
- EDA (ectodysplasin A)
- CDH3 (cadherin 3)
- LMNA (lamin A/C)
- ANOS1 (anosmin 1)
- FGF8 (fibroblast growth factor 8)
- FMR1 (fragile X messenger ribonucleoprotein 1)
- LAMB3 (laminin subunit beta 3)
- KISS1 (KiSS-1 metastasis suppressor)
- ITGB4 (integrin subunit beta 4)
- GNRHR (gonadotropin releasing hormone receptor)
- KISS1R (KISS1 receptor)
- KLHL24 (kelch like family member 24)
- CYB5A (cytochrome b5 type A)
- ITGB6 (integrin subunit beta 6)
- LPAR6 (lysophosphatidic acid receptor 6)
- SNRPE (small nuclear ribonucleoprotein polypeptide E)
- TRAF6 (TNF receptor associated factor 6)
- WDR11 (WD repeat domain 11)
- PROKR2 (prokineticin receptor 2)
- GNRH1 (gonadotropin releasing hormone 1)
- KANK2 (KN motif and ankyrin repeat domains 2)
- NSMF (NMDA receptor synaptonuclear signaling and neuronal migration factor)
- DUSP6 (dual specificity phosphatase 6)
- TACR3 (tachykinin receptor 3)
- CYP17A1 (cytochrome P450 family 17 subfamily A member 1)
- FGF17 (fibroblast growth factor 17)
- PROK2 (prokineticin 2)
- FGFR1 (fibroblast growth factor receptor 1)
